PMC5253685-ncomms14122-s6.xlsx-2 Fold up-TargetID
Homo sapiens, Enrichr library Rummagene signatures

Study: PMC5253685
Set type: gene sets mined from supplementary tables of open-access papers
Resource: https://rummagene.com/

Labelled up (284):
RRP12, DICER1, DNAJC30, ZNF431, FOSB, KLF10, AMY2A, RBM38, SPRR2B, RAB11FIP1, ITGA3, ZNF551, LTB, GBP3, RELB, FA2H, ARMC5, DCAF4L2, HIVEP1, TAF5L, SPINK7, OTUD6B, PLK2, HPS6, KCTD11,
CXCL5, TERF1, SRSF7, IL24, DENND3, PUM3, VCL, PDLIM5, DDX11, ALDH1B1, POLR1G, CDKN1A, UGT2B7, CDK5R1, ACKR3, PYROXD1, MPHOSPH10, DDX11L8, CLCF1, SPRR2D, JMJD4, RCAN1, STX11, DYRK2, ICAM1,
AHCTF1, KBTBD8, RBM12B, SPRR2E, SNAPC4, KRTAP2-1, BMP6, TOE1, CHMP6, DIDO1, PNO1, KBTBD7, CPNE1, ARMCX2, SBNO2, SERPINB2, ARRDC4, CLDN1, KRT7, LRRC3, UTP14C, KLHL9, PTPN2, DHFR2, ESM1,
PRMT6, NIP7, GRHL3, MAK16, KRTAP1-3, GABPB1, TRNT1, GABPB2, NOL8, FAM43A, SLC30A1, BIRC3, NUDCD1, RGS4, AMY1B, DDX51, AMDHD2, FASTKD2, ASB1, GRWD1, CSF2, KLF2, CYCS, CLDN23, HSPA1A,
THBS1, OSGEPL1, ASB7, SRFBP1, CXCL6, SPRR2G, KRT33A, FZD9, FKRP, LCMT2, PRDM1, NR2C1, CCL20, MED7, CYP4B1, NFKB2, CYB561D1, G0S2, TRMT10C, CLDN8, UGT2B28, DAGLA, ICOSLG, ADAMTS6, ONECUT2,
OSBPL7, SLC7A6, GBP2, PTPRR, ZNF473, URB2, RASL11B, NUAK2, TXNRD1, RRS1, TMEM177, MT1X, KRTAP2-2, ZNF696, ZNF18, MED13, WT1, SLC35G1, ATXN7L2, UTP3, TNFAIP3, OSBP2, NUFIP1, UTP23, HBEGF,
CHDH, NOCT, SLC39A9, RBM12, ALG3, ANGPTL4, TNFRSF1B, PDGFB, BACH2, BDNF, GSAP, CCN1, UGCG, IL12A, ZNF124, LAMC2, ZNF239, MARS2, SLC25A24, UTP14A, MBLAC2, EXOC8, LIF, PPARGC1B, DAPP1,
KRT6A, MOCS3, TRAF6, AMY1C, TTC14, DCAF4, EHD1, IRX2, ZNF670, CEMIP2, FUT4, TADA2A, KRT80, KRTAP2-3, UGT2B11, WDR89, EPM2AIP1, ANKRD1, ZNF697, POP1, KRT75, SPRR2A, DNAJC11, GADD45B, DCAF4L1,
FCMR, IL1RN, BCLAF1, KRTAP2-4, KRTAP1-1, RFESD, NT5DC3, WDR5B, CSTF2, MAP2K3, MAT2A, GCH1, NANP, ACTRT3, UGT2B17, PLPP6, KRT6B, RHOB, FRMD6, ZNF136, TAGLN, AMY2B, TGFB2, VPS36, PFKFB2,
ZNF12, PTGS2, CPSF6, DHFR, NEDD4L, UGT2B4, KRTAP1-5, NFKBIE, KRT17, IL1B, AKAP12, OASL, GLIPR1, PHLPP2, KRTAP1-4, ADRB2, AMY1A, ZNF418, IL6, KTI12, UGT2B10, HSPA8, CCN2, GBP1, PLOD2,
NOP56, IFIT2, LMO7, DDX12P, SNAI2, CYP1B1, RTL6, SNAPC1, ST3GAL1, METTL1, ZNF420, IKBKE, MT2A, LAMB3, CD83, SPRR2F, EDN1, ACTG2, PCDH7, UGT2B15, MTMR9, SERPINE1, MAFF, CSTF2T, MEF2C,
PIGM, ARL14, DBR1, KRT6C, TUFT1, PLD6, IRF1, ZNF607, TDG
